oligosaccharide catabolic process
Canis lupus familiaris, Gene Ontology annotations

The chemical reactions and pathways resulting in the breakdown of oligosaccharides, molecules with between two and (about) 20 monosaccharide residues connected by glycosidic linkages.

Identifier: GO:0009313
Synonyms: oligosaccharide breakdown; oligosaccharide catabolism; oligosaccharide degradation
Parent terms: is a oligosaccharide metabolic process; is a carbohydrate catabolic process
Child terms with annotated genes: disaccharide catabolic process (2)
Aspect: biological process
Evidence codes: IBA biological aspect of ancestor; IEA electronic annotation

Genes annotated directly (1):
- MAN2C1 (mannosidase alpha class 2C member 1): involved in, IEA

Genes annotated directly: involved in, IBA; IEA (5):
NEU3, NEU4, NEU2, CTBS, NEU1

Further genes annotated to more specific terms (2):
LCT TREH
